VB5
Caenorhabditis elegans, Alliance of Genome Resources curated wild-type expression

Ventral cord motor neuron, innervates ventral body muscles

Identifier: WBbt:0004637
Parent terms: is a ventral cord neuron; is a VB neuron

Genes expressed here (39):
- ace-2 (Carboxylic ester hydrolase): (Nematoda Life Stage, in situ reporter) PMID:26705699
- acr-2 (Acetylcholine receptor subunit beta-type acr-2): (Nematoda Life Stage, in situ reporter) PMID:33378642
- acr-5 (Acetylcholine receptor subunit alpha-type acr-5): (Nematoda Life Stage, in situ reporter) PMID:33378642
- bnc-1 (Basonuclin zinc finger protein homolog): (larva Ce, expression assay) PMID:28677525; (adult Ce, expression assay) PMID:28677525
- ceh-100 (Homeobox domain-containing protein): (L4 larva Ce, expression assay) PMID:32814896
- ceh-12 (Homeobox domain-containing protein;Homeobox protein ceh-12): (Nematoda Life Stage, in situ reporter) PMID:17289921; (L4 larva Ce, in situ reporter) PMID:32814896
- ceh-13 (Homeobox protein ceh-13): (L4 larva Ce, in situ reporter) PMID:32814896
- ceh-18 (Homeobox protein ceh-18;POU domain protein): (L4 larva Ce, in situ reporter) PMID:32814896
- ceh-20 (Homeobox protein ceh-20): (L4 larva Ce, expression assay) PMID:32814896
- ceh-21 (Homeobox protein ceh-21): (L4 larva Ce, in situ reporter) PMID:32814896
- ceh-30 (Homeobox protein ceh-30): (L4 larva Ce, in situ reporter) PMID:32814896
- ceh-38 (Homeobox protein ceh-38;One cut domain family member): (L4 larva Ce, in situ reporter) PMID:32814896
- ceh-39 (Homeobox protein ceh-39): (L4 larva Ce, in situ reporter) PMID:32814896
- ceh-41 (Homeobox domain-containing protein): (L4 larva Ce, in situ reporter) PMID:32814896
- ceh-44 (Homeobox protein cut-like ceh-44): (L4 larva Ce, expression assay) PMID:32814896
- ceh-48 (One cut domain family member): (L4 larva Ce, in situ reporter) PMID:32814896
- ceh-58 (Homeobox domain-containing protein): (L4 larva Ce, expression assay) PMID:32814896
- ceh-74 (Homeobox domain-containing protein): (L4 larva Ce, in situ reporter) PMID:32814896
- ceh-82 (Homeobox domain-containing protein): (L4 larva Ce, in situ reporter) PMID:32814896
- ceh-88 (Homeobox domain-containing protein): (L4 larva Ce, in situ reporter) PMID:32814896
- ceh-89 (Homeodomain-only protein): (L4 larva Ce, expression assay) PMID:32814896
- cfi-1 (AT-rich interactive domain-containing protein cfi-1): (larva Ce, in situ reporter) PMID:28677525; (adult Ce, in situ reporter) PMID:28677525
- cho-1 (High-affinity choline transporter 1): (Nematoda Life Stage, in situ reporter) PMID:26705699
- dbl-1 (Protein dbl-1): (Nematoda Life Stage, in situ reporter) PMID:9847238
- del-1 (Amiloride-sensitive sodium channel subunit alpha;Degenerin del-1): (L4 larva Ce, in situ reporter) PMID:28677525; (L2 larva Ce, in situ reporter) PMID:28677525; 2 more
- exc-7 (RRM domain-containing protein): (newly molted young adult hermaphrodite Ce, expression assay) PMID:32550450; (Nematoda Life Stage, immunohistochemistry) PMID:10403820
- flp-3 (TPLGTMRF-amide): (dauer larva Ce, in situ reporter) PMID:33378642
- lin-11 (Protein lin-11): (Nematoda Life Stage, in situ reporter) PMID:24185352
- lin-39 (Homeobox protein lin-39): (Nematoda Life Stage, in situ reporter) PMID:35226663; (Nematoda Life Stage, expression assay) PMID:31902393; 1 more
- lin-41 (Protein lin-41): (Nematoda Life Stage, expression assay) PMID:35622497
- mab-5 (Homeobox protein mab-5): (L4 larva Ce, in situ reporter) PMID:32814896
- nsy-7 (Transcription factor nsy-7): (L4 larva Ce, in situ reporter) PMID:32814896
- pag-3 (Zinc finger protein GFI1 homolog pag-3): (Nematoda Life Stage, in situ reporter) PMID:9169852; (Nematoda Life Stage, immunohistochemistry) PMID:11923211
- unc-17 (Vesicular acetylcholine transporter unc-17): (Nematoda Life Stage, in situ reporter) PMID:26705699
- unc-3 (Transcription factor unc-3): (Nematoda Life Stage, expression assay) PMID:31902393
- unc-6 (Netrin unc-6): (Nematoda Life Stage, in situ reporter) PMID:8562088
- unc-62 (Homeobox protein unc-62): (L4 larva Ce, in situ reporter) PMID:32814896
- vab-3 (Paired box protein 6 homolog): (L4 larva Ce, in situ reporter) PMID:32814896
- zfh-2 (Zinc Finger and Homeobox;Zinc finger homeobox protein 4;Zinc finger protein): (L4 larva Ce, expression assay) PMID:32814896
